# regulation of podosome assembly

Organism: Homo sapiens
Source: Gene Ontology annotations
Aspect: biological process
Evidence codes: IDA direct assay; IMP mutant phenotype

Any process that modulates the frequency, rate or extent of podosome assembly.

Genes annotated directly (2):
- KIF9 (kinesin family member 9): involved in, IMP PMID:21119006
- HCK (HCK proto-oncogene, Src family tyrosine kinase): involved in, IDA PMID:15998323

Further genes annotated to more specific terms (4):
IL5, TNF, FSCN1, CSF2

Identifier: GO:0071801
Parent terms: is a regulation of protein-containing complex assembly; is a regulation of plasma membrane bounded cell projection assembly
Regulates: regulates podosome assembly
Child terms with annotated genes: positive regulation of podosome assembly (4)
